Gene signatures from one study
Organism: Homo sapiens
Source: MSigDB 2026.2.Hs, chemical and genetic perturbations
Publication: Der SD et al., PMID 9861020

The pleiotropic activities of interferons (IFNs) are mediated primarily through the transcriptional regulation of many downstream effector genes. The mRNA profiles from IFN-alpha, -beta, or -gamma treatments of the human fibrosarcoma cell line, HT1080, were determined by using oligonucleotide arrays with probe sets corresponding to more than 6,800 human genes. Among these were transcripts for known IFN-stimulated genes (ISGs), the expression of which were consistent with previous studies in which the particular ISG was characterized as responsive to either Type I (alpha, beta) or Type II (gamma) IFNs, or both. Importantly, many novel IFN-stimulated genes were identified that were diverse in their known biological functions. For instance, several novel ISGs were identified that are implicated in apoptosis (including RAP46/Bag-1, phospholipid scramblase, and hypoxia inducible factor-1alpha). Furthermore, several IFN-repressed genes also were identified. These results demonstrate the usefulness of oligonucleotide arrays in monitoring mammalian gene expression on a broad and unprecedented scale. In particular, these findings provide insights into the basic mechanisms of IFN actions and ultimately may contribute to better therapeutic uses for IFNs.

DER_IFN_ALPHA_RESPONSE_DN
Genes down-regulated in HT1080 cells (fibrosarcoma) by treatment with interferon alpha for 6 h. Source: Table 3: IFN alpha.
6 genes: BCR, COX17, EIF3E, FEZ1, LARP4B, PLPP3

DER_IFN_ALPHA_RESPONSE_UP
Genes up-regulated in HT1080 cells (fibrosarcoma) by treatment with interferon alpha for 6 h. Source: Table 2: IFN alpha.
73 genes: ADAR, ATP6V0B, B2M, BAG1, BBC3, BST2, BTG1, C1S, CASP8, CD164, COL16A1, CSRP3, CYCS, DDX17, EIF2B1, EPS15, FAS, GBP1, GMPR, HLA-A, HLA-C, HLA-E, IFI16, IFI30, IFI35, IFI44, IFI6, IFIT1, IFIT3, IFITM1, IL6, IRF1, IRF2, ISG15, LIPA, MAP3K10, MX1, MX2, NMI, OAS1, OAS2, OASL, PDXK, PLOD2, PLSCR1, PMAIP1, PML, POLR2B, PPP3CA, PSMB10, PSMB8, PSMB9, PSME1, RBBP4, RHOC, SDCBP, SEM1, SKP1, SMAD4, SP110, SRP9, SRSF2, SSBP1, STAT1, TAP1, TEAD4, TRIM14, TRIM21, TRIM22, TRIM26, VEGFC, XRCC6, ZFP36L2

DER_IFN_BETA_RESPONSE_DN
Genes down-regulated in HT1080 (fibrosarcoma) cells by treatment with interferon beta for 6 h. Source: Table 3: IFN beta.
8 genes: PLPP3, SGSH, IGF2, CHRNB2, SLC30A3, TBCE, ARHGAP4, TRAF6

DER_IFN_BETA_RESPONSE_UP
Genes up-regulated in HT1080 (fibrosarcoma) cells by treatment with interferon beta for 6 h. Source: Table 2: IFN beta.
102 genes: SEM1, TRIM22, SRSF2, IQGAP1, HLA-C, PML, IFI44, TRIM21, PTPN11, RBMX, ELK4, PPP3CA, SKP1, IFIT2, EIF2AK2, OASL, BCLAF1, IFI30, ARID3A, PPP5C, IFIT5, NMI, AP3M2, PSME1, PARP4, DDX21, DDX1, BST2, EPS15, IFI6, IFI16, CD164, CASP8, IFIT3, XRCC6, ETS2, PMAIP1, POLR2B, ADAM9, OAS2, CEBPD, STAT1, MX1, EIF3A, MAP3K10, HLA-E, CYCS, ISG15, PSMB10, EPRS1, MAP1B, IFIT1, PLOD2, IFI35, RBBP4, TAP1, HADH, FUBP1, PSMB8, DDX17, OAS1, EIF2B1, SP110, B2M, PLAUR, TEAD1, BAG1, IRF2, PDXK, TRIM26, PARP1, PSMB9, FOSL1, CTR9, HADHB, ADAR, LIPA, RHOC, PLSCR1, IFITM1, ATP6V0B, MX2, CSRP3, BTG1, SRP9, GMFB, ITGA2, HIF1A, C1S, SMAD4, HLA-A, ELF1, NAP1L1, IL6, SSBP1, CALD1, IRF1, ZFP36L2, DNAJC2, GBP1, TRAPPC10, TRIM14

DER_IFN_GAMMA_RESPONSE_DN
Genes down-regulated in HT1080 (fibrosarcoma) cells by treatment with interferon gamma for 6 h. Source: Table 3: IFN gamma.
11 genes: TRAF6, BCR, INPP5A, COX17, LARP4B, PTX3, FEZ1, PKD1, SNRPB2, IDI1, EIF3E

DER_IFN_GAMMA_RESPONSE_UP
Genes up-regulated in HT1080 (fibrosarcoma) cells by treatment with interferon gamma for 6 h. Source: Table 2: IFN gamma.
70 genes: ADAR, ATP6V0B, B2M, BAG1, BAK1, BBC3, BST2, BTG1, C1S, CASP8, CEBPD, COL16A1, CSRP3, CYCS, EIF2B1, ELK4, EPS15, FAS, FOSL1, GBP1, HADH, HADHB, HLA-A, HLA-C, HLA-E, ICAM1, IFI16, IFI30, IFI35, IFIT2, IFIT3, IFITM1, IL15RA, IL6, IRF1, ISG15, MAP3K10, NAP1L1, NMI, PARP1, PLOD2, PLSCR1, PMAIP1, PML, PPP3CA, PPP5C, PRAME, PSMB10, PSMB8, PSMB9, PSME1, RBBP4, RHOC, SDCBP, SEM1, SF3A1, SKP1, SP110, SRP9, SRSF2, SSBP1, STAT1, TAP1, TEAD4, TRIM21, TRIM26, VAT1, VEGFC, XRCC6, ZFP36L2
